ZNF573 (zinc finger protein 573)
Homo sapiens, ChEA3 tissue library, upper GI

Content: genes co-expressed with the factor in samples of this tissue

Co-expressed genes (300):
RP3-401D24.1, SLC39A12, RP11-1079K10.1, RP11-49P4.7, OLIG3, NDUFB4P3, RP11-51C14.1, MTND5P28, RP11-941H19.2, RP11-107F6.4, HES5, ISM2, AC087163.2, CACYBPP2, THRAP3P1, TUBBP8, ZFYVE9P1, RP5-1099D15.1, GAPDHP70, PIN4P1, SEPTIN7P8, PAX8, PTPRN, EEF1GP4, CTD-2026G22.1,
GOLT1A, DCLK3, CTD-2301A4.3, F13B, HNRNPCP3, ABCC13, TET1P1, MTND5P26, MTND4P16, APOBEC3H, PRXL2C, AC010091.1, ZSCAN21, DCST2, RBM48, RPL37P3, ZNF600, UQCC4, CTD-2666L21.2, RP11-178C3.1, CUZD1, SPATC1L, FBXO27, RP11-439L8.2, ST8SIA3,
SPEF1, NOX1, WBP11P1, BBIP1, BRINP1, LCORL, RCVRN, CH507-42P11.1, TMEM128, RNASEH1, MYH15, GABRB1, MRE11, NOS3, SPAG7, PDCD6IPP2, STOX2, HYLS1, KRT1, ADAMTS12, IL3, RPL13P12, DNASE1L3, RRAGC, RFXAP,
TEKT4, RPS10P5, ZNF513, C17orf58, CYREN, ZNF765, SYT2, TMEM200C, SETP9, RUNX2, SLC16A7, MTCO2P2, RPSAP41, HNRNPA1P16, AC092610.12, APOF, RP11-385J1.3, RP11-57G10.1, DHRS4L1, RP11-146B14.1, ARIH1, SUCLG2P4, RPL12P11, PRDM15, STK17B,
RP11-341D18.6, WNK3, RPS4XP4, ADGRG7, PNMA5, NCKAP1L, ASF1B, GLP2R, CALHM6, AC144530.1, TLR7, AC005189.6, U40455.1, RP11-353N4.5, ZSCAN23, RFPL2, ZNF630, LEMD1, HBG1, ZNF154, KLKP1, ATP2B2, ZNF860, SIGLEC12, RPL7P19,
SMARCD3, RAP1GDS1, FAM162B, SH3BGRL, NLGN3, LYLDT1, TEKT2, HFM1, NXPE3, CST8, HMGB1P39, MRLN, KY, RP11-484L7.2, KCNK12, R3HDM2P2, AC016582.2, NPAP1, ZNF284, RP1-168P16.3, RPL35P9, NOD2, EEF1A1P30, HAGH, RPL23AP12,
GS1-541M1.2, RP11-293G6__B.8, CGB2, RPS3AP33, TMEM186, C8orf48, ZNRF2P1, AC018463.4, RP11-478B9.2, FRRS1L, CCDC90B, METTL21EP, AFG3L2P1, FLI1, RPS15AP12, RPP14, ATP1A4, DAB1, TOP3BP1, AC062022.1, NUBP2, C15orf61, ZNF383, PIPOX, POU2AF2,
GIMAP5, MRPL35P2, ACAA2, AC083899.1, ZNF766, DCLRE1B, HSP90AB2P, MMS22L, GS1-259H13.13, DYNLT4, MARK2P4, SKIDA1, RP11-153M7.3, RP11-386M24.4, RPS2P44, COXFA4, PRR34, SPNS1, LRRC8B, CABCOCO1, MSH5-SAPCD1, ZC3H12D, ADAM20, LILRA1, IZUMO1,
RPL24P7, FANCB, RP11-309P22.1, NBEAP3, GPX1P2, SYT12, ULK4P2, PP2D1, HSP90AB6P, DNAAF3, ZDHHC15, RP11-330M2.4, PAIP2, MYO1H, RP11-1348G14.1, MTPAP, RP11-386I23.1, AKAP3, PMAIP1, SPACA7, EEF1GP5, RPL17P20, PPP2R3C, AC005262.4, ZNF835,
ALG10, FAM86HP, BCL2L12, ISCA1, RP11-169L17.3, TTC39A, NSUN6, SYT8, ZNF232, SHISA2, CH17-60O17.11, IGHVII-44-2D, PSMB3, NAT14, PRORSD1P, WSCD1, SARM1, H1-12P, MPHOSPH9, ACOT4, RPL21P3, ZC3H6, ZNF93, GLRX, HDAC1P2,
IFI27L1, ZRANB1, DNLZ, ZDHHC6, ACVR2B, MMAA, PLAC1, ETHE1, RP11-266K4.1, SIAH3, PPIAP14, TDH, RP11-568K15.1, GABARAPL2, NDUFS8, WDR93, RAB9B, GRAP2, AC254952.1, LY86, ABRA, MED27, CTB-2L9.1, FAM186A, CWC15,
TMEM176A, H1-10, ANKRD19P, KLHL35, ATF7, RP11-401E9.3, ATP9B, DNAJC15, NPIPB11, TMEM265, CD160, AC000095.12, RFLNB, MYL3, ZYG11A, PPP4R2, IDNK, RP11-226E21.4, CRTAC1, OR7E38P, PPIH, RPL10AP5, XKR4, SSUH2, RPF2
